Organism: Homo sapiens
Source: miEAA, miRTarBase mature

microRNAs (5):
- hsa-miR-429
- hsa-miR-200c-3p
- hsa-miR-200a-3p
- hsa-miR-141-3p
- hsa-miR-200b-3p

microRNA set: RIN2
